Set: MKRN3
Species: Homo sapiens
Database: Enrichr library Enrichr Submissions TF-Gene Coocurrence
Set type: genes that most often occur with a transcription factor in gene lists submitted by users
Resource: http://amp.pharm.mssm.edu/Enrichr

Genes (299):
ABCB1, ADAM12, ADAMTS1, ADGRV1, ADRB2, AKAP12, ALDH1A2, ALDH1A3, ANXA1, ASCL1, ASPM, ASTN1, ATXN1, AURKB, BACH2, BCHE, BCL11A, BCL11B, BDNF, BHLHE40, BIRC5, BTG2, C3, CA2, CACNA1A,
CADM1, CADPS, CADPS2, CCN2, CCN3, CCNA2, CCND1, CCND2, CCNE2, CD44, CDC20, CDCA7, CDH19, CDH2, CDK1, CDK6, CDKN1A, CDKN1C, CELSR1, CENPE, CHD6, CHD7, CHEK2, CHL1, CLDN11,
CNTNAP2, COL11A1, COL18A1, COL1A1, COL2A1, COL3A1, COL5A2, COLEC11, CPA4, CPAMD8, CRMP1, CRYAB, CSRP2, CSTB, CTDSP2, CXCL10, CXCL14, CXCR4, CYP1B1, CYP26A1, DACH1, DDIT4, DDR2, DLC1, DLK1,
DLX2, DMTF1, DNER, DPYSL2, DPYSL3, DPYSL4, DPYSL5, DUSP1, DUSP6, EBF1, EDIL3, EFNA2, EGR1, EGR2, ELAVL2, EN1, ENPP2, EPHA3, EPHA5, EPHA7, EPHB1, ERBB4, ETV1, ETV5, EYA2,
FABP7, FADS1, FANCA, FBN2, FGF13, FGFR1, FGFR2, FGFR3, FJX1, FMO4, FN1, FOS, FST, FXYD6, FZD9, GABRB3, GAD1, GADD45A, GALNT6, GAP43, GDF15, GNG11, GNG4, GPM6A, GPM6B,
GPR37, GRB10, GRIK2, H19, HDAC9, HECA, HES1, HHAT, HOOK1, HOOK2, HSPA2, ID1, ID2, ID4, IFIT2, IFIT3, IGF1, IGF2BP1, IGF2BP3, IGFBP2, IGFBP3, IGFBP5, INSM1, ITGA6, JUN,
JUNB, KCNJ2, KCNK2, KIF11, KIF5C, KIT, KLF4, LEF1, LGALSL, LGR5, LHFPL3, LIMCH1, LOXL2, LPAR1, LPL, LRIG1, LRP2, LRRN1, MAGEL2, MAMDC2, MAP1B, MARCKSL1, MECOM, MEIS2, MELTF,
MEST, MET, MID1, MKI67, MLF2, MME, MRTFA, MYB, MYCN, NAV3, NCAM2, NCKAP5, NCOA3, NDN, NEFL, NELL2, NFIA, NFIB, NNAT, NOG, NPPC, NR2F1, NR2F2, NR4A2, NREP,
NRN1, NRP1, NRXN1, OSER1, PAX6, PBK, PCDHB16, PDGFRA, PDK4, PDPK1, PEG10, PIGU, PKN1, PLXNA2, POLR2D, POPDC1, POSTN, PPARGC1A, PRG2, PRKCSH, PRKG1, PRNP, PROM1, PROX1, PSAT1,
PTP4A3, PTPRN2, PTX3, PXDN, RELN, RGS4, RHOU, RND3, ROBO1, RORA, RPRM, RRM2, RTN1, RUNX1, RYR1, SATB1, SCG2, SCN3A, SEMA3A, SEMA6A, SEMA6D, SERPINB8, SFRP1, SGK1, SGK3,
SHISA2, SLC2A3, SLC6A2, SLC7A11, SLC7A5, SLIT2, SMIM29, SMOC1, SNCA, SOAT2, SOCS3, SOX11, SOX2, SOX4, SOX9, SPP1, ST18, STAC, STMN1, STMN2, SULF1, SYT1, TENM1, TGFB2, THBS1,
THBS2, TIAM1, TINAGL1, TMTC1, TNC, TOP2A, TOX, TRAF3, TUBB3, TUBB4A, TXNIP, UBE2C, UCHL1, VCAM1, VCAN, VEGFC, VIM, VSIG2, WNT7B, XK, ZBTB16, ZEB2, ZFHX3, ZFHX4
